peptidoglycan transport
Rattus norvegicus, Gene Ontology annotations

The directed movement of peptidoglycans, a class of glycoconjugates found in bacterial cell walls, into, out of or within a cell, or between cells, by means of some agent such as a transporter or pore.

Identifier: GO:0015835
Synonyms: murein transport
Parent terms: is a nitrogen compound transport; is a carbohydrate derivative transport
Aspect: biological process
Evidence codes: IEA electronic annotation; ISO sequence orthology; ISS sequence or structural similarity

Genes annotated directly (3):
- Slc15a4 (solute carrier family 15 member 4): involved in, ISS; ISO
- Slc15a2 (solute carrier family 15 member 2): involved in, ISS; ISO
- Slc15a3 (solute carrier family 15 member 3): involved in, ISS; IEA; ISO
